Compound: methazolamide
Species: Homo sapiens
Database: Probes & Drugs

Targets (26):
- 1272966: biochemical pActivity 6.74
- CA: biochemical pActivity 7.67; cellular pActivity 7.67
- CA1 (carbonic anhydrase 1): inhibitor; biochemical pActivity 7.3
- CA12 (carbonic anhydrase 12): biochemical pActivity 8.47
- CA13 (carbonic anhydrase 13): biochemical pActivity 7.72
- CA14 (carbonic anhydrase 14): biochemical pActivity 7.37
- CA15: biochemical pActivity 7.19
- CA2 (carbonic anhydrase 2): inhibitor; biochemical pActivity 7.85
- CA3 (carbonic anhydrase 3): biochemical pActivity 7.7
- CA4 (carbonic anhydrase 4): inhibitor; biochemical pActivity 5.21
- CA5A (carbonic anhydrase 5A): biochemical pActivity 7.7
- CA5B (carbonic anhydrase 5B): biochemical pActivity 7.7
- CA6 (carbonic anhydrase 6): biochemical pActivity 7.7
- CA7 (carbonic anhydrase 7): biochemical pActivity 7.7
- CA9 (carbonic anhydrase 9): biochemical pActivity 7.57
- CAN2: biochemical pActivity 7.2
- CYNT: biochemical pActivity 6.71
- CYP2C9 (cytochrome P450 family 2 subfamily C member 9): biochemical pActivity 4.9
- FFP: biochemical pActivity 4.6
- HPGD (15-hydroxyprostaglandin dehydrogenase): biochemical pActivity 4.45
- HSD17B10 (hydroxysteroid 17-beta dehydrogenase 10): biochemical pActivity 4.8
- HTT (huntingtin): biochemical pActivity 4.9
- MAPT (microtubule associated protein tau): biochemical pActivity 5.4
- MTCA1: biochemical pActivity 6.11
- MTCA2: biochemical pActivity 6.18
- NCE103: biochemical pActivity 6.32
